Organism: Homo sapiens
Source: Rat Genome Database disease ontology annotations
Evidence codes: IAGP association of genotype and phenotype

Genes annotated directly (1):
- NDUFAF8 (NADH:ubiquinone oxidoreductase complex assembly factor 8): IAGP from OMIM; IAGP from ClinVar PMID:25741868

Disease: nuclear type mitochondrial complex I deficiency 34
A nuclear type mitochondrial complex I deficiency that has material basis in homozygous or compound heterozygous mutation in the NDUFAF8 gene on chromosome 17q25.3.
Identifier: DOID:0112091
Synonyms: MC1DN34
Parent terms: is a autosomal recessive disease; is a nuclear type mitochondrial complex I deficiency
